optic vesicle morphogenesis
Danio rerio, FishEnrichr library Phenotype GeneRIF

Set type: genes linked to the term through PubMed papers that mention both

Genes (20):
- bbs7 (Bardet-Biedl syndrome 7)
- cdon (cell adhesion associated, oncogene regulated)
- dzank1 (double zinc ribbon and ankyrin repeat domains 1)
- ehd1b (EH domain containing 1b)
- ehd3 (EH domain containing 3)
- enpp2 (ectonucleotide pyrophosphatase/phosphodiesterase 2)
- fgf1a (fibroblast growth factor 1a)
- ihha (Indian hedgehog signaling molecule a)
- ihhb (Indian hedgehog signaling molecule b)
- lama1 (laminin subunit alpha 1)
- ninl (ninein-like)
- plk4 (polo-like kinase 4 (Drosophila))
- plxna2 (plexin A2)
- prickle2b (prickle homolog 2b)
- sema6a (sema domain, transmembrane domain (TM), and cytoplasmic domain, (semaphorin) 6A)
- shha (sonic hedgehog signaling molecule a)
- sox4a (SRY-box transcription factor 4a)
- wwtr1 (WW domain containing transcription regulator 1)
- yap1 (Yes1 associated transcriptional regulator)
- znf703 (zinc finger protein 703)
